Organism: Drosophila melanogaster
Source: Alliance of Genome Resources curated wild-type expression

Genes expressed here (2):
- caps (capricious): (embryonic stage 12, in situ reporter) PMID:28305845; (embryonic stage 14, in situ reporter) PMID:28305845; 5 more
- vg (vestigial): (embryonic stage 15, immunohistochemistry) PMID:22200594

Further genes annotated to more specific terms (13):
eve, if, Ip6k, kn, ko, Mp20, mspo, mtSSB, nau, Nep4, NetA, NetB, Pax

Structure: dorsal acute muscle cell
Any muscle cell (FBbt:00005074) that is part of some dorsal acute muscle (FBbt:00058308).
Identifier: FBbt:00000475
Synonyms: DA muscle cell
Parent terms: is a larval acute muscle cell; part of dorsal acute muscle
Child terms with annotated genes: mesothoracic dorsal acute muscle cell (2); A1-7 dorsal acute muscle cell (9); muscle cell of dorsal acute muscle 1 (11); muscle cell of dorsal acute muscle 2 (6); muscle cell of dorsal acute muscle 3 (6)
